Foxg1 (forkhead box G1)
Mus musculus, TransmiR v3, ChIP-seq

Level 1: binding at a predicted promoter (36):
mmu-mir-101c, mmu-mir-106b, mmu-mir-1187, mmu-mir-12191, mmu-mir-12195, mmu-mir-122, mmu-mir-12201, mmu-mir-124b, mmu-mir-128-1, mmu-mir-133c, mmu-mir-135a-1, mmu-mir-135b, mmu-mir-1843a, mmu-mir-25, mmu-mir-26b, mmu-mir-3097, mmu-mir-342, mmu-mir-486a, mmu-mir-5106, mmu-mir-5124a, mmu-mir-5124b, mmu-mir-5127, mmu-mir-5133, mmu-mir-5134, mmu-mir-6370,
mmu-mir-6403, mmu-mir-6407, mmu-mir-6415, mmu-mir-664, mmu-mir-6958, mmu-mir-6965, mmu-mir-6999, mmu-mir-7001, mmu-mir-7115, mmu-mir-93, mmu-mir-9b-1

Level 2: binding at a promoter supported by high-throughput data (17):
mmu-mir-3091, mmu-mir-344d-1, mmu-mir-344b, mmu-mir-707, mmu-mir-7219, mmu-mir-344d-3, mmu-mir-7037, mmu-mir-344g, mmu-mir-344e, mmu-mir-344h-2, mmu-mir-344-1, mmu-mir-344-2, mmu-mir-344c, mmu-mir-344d-2, mmu-mir-1192, mmu-mir-344h-1, mmu-mir-6943
